Gene set: HOXA13 human tf ARCHS4 coexpression
Species: Homo sapiens
Database: Enrichr library ARCHS4 TFs Coexp
Set type: genes whose expression correlates most with the named gene across public RNA-seq samples
Resource: http://amp.pharm.mssm.edu/archs4

Genes (299):
DDR2, PRUNE2, ATP8B1, IRS4, SLC25A10, ZNF703, GEMIN4, TRIO, GOLM1, UBR4, ACP3, GTF3C4, HOMER2, TFAP2A, KLF5, PRKDC, SLC1A5, BRD2, NUFIP2, FKBP4, IRAK1, SNTB2, MYOF, ZNF503, IPO7,
EXO1, SIM2, CDK16, SPDEF, MEN1, TBX15, MET, PURB, MAVS, CDKN2A, HNRNPUL1, AMD1, FOXA1, SHOX2, CDC25A, ID1, URB1, HDAC1, CRISP3, SRMS, ISL2, ZNF614, PYGO2, TMPRSS2, ERG,
MKX, MTOR, ZNF282, BLTP2, SEC16A, PARVA, ANKRD52, MNX1, CANT1, SPEN, LAMC1, KHSRP, AMOTL1, NUP205, ACTN4, ASXL1, RP6-24A23.6, ECPAS, PLCB3, ZNF711, CSNK1E, EFNB2, FGFRL1, MYBBP1A, RPL18AP3,
BAIAP2L1, FAT1, HOXB6, HOXB9, NAXD, RNF40, HOXC11, BAG2, PRRC2A, U2AF2, EPN3, SHROOM3, IRF2BP1, HLCS, ADAM33, MLEC, CTNND1, MGAT4B, CHRM2, SPON2, KLK2, KMT2D, AMOTL2, DYRK2, NDRG1,
LIMA1, RAI1, UBA2, POM121, NLE1, TLX1, SH3PXD2A, LINC02693, FOXC1, THBS1, UGT1A10, ACACA, SRCAP, PSG5, H1-0, MYLK, PRPF8, TBC1D9B, C9orf152, HDLBP, SLC38A2, RAD23B, RCC1, SLC39A7, PRAC1,
CDK12, HOXA10, SPATA20, KMT5A, GCN1, HUWE1, STEAP2, PTBP1, TRPM8, SH3RF1, WNT2, RNF43, MCIDAS, HOXA11, KLK4, ARID5B, AFF1, C1orf116, H2AX, SNAI2, ZNF385B, COCH, MUC12, FSTL1, STK35,
PM20D2, BCAM, HSP90B1, HNRNPL, AR, MYO1C, SF3B3, FOXK2, RERE, HASPIN, MAL2, SH3BP4, SIX1, HCFC1, SUZ12, OXTR, PRRC2B, ARHGAP6, NSD1, ACSL3, NFIC, SLC38A11, ACP4, HOXA9, BPNT2,
MARK2, ZNF664, TNFRSF11B, SLC26A2, SMC4, ANKRD30BL, DUS1L, CITED2, ZNF469, SMAD6, TWIST2, NKX3-1, ADAMTS1, IHH, SCYL1, ZNF629, HOXC6, STEAP1, SMAD7, MKI67, RP11-810K23.10, SSTR1, GRHL2, CLDN8, ECT2,
LARP1, SCML1, GLIS1, CHRNA2, KLHL15, SSTR5, SLC9A2, RLIM, SAPCD2, TRIM31, SIPA1L3, URB2, DIDO1, RRP1B, USP53, TDRD1, AGPAT3, KDELR3, PCNX3, TRAM2, NKX2-4, PIP5K1A, TM9SF3, AKT1S1, TBX5,
FLNB, FERMT1, CREB3L1, PMEPA1, ICMT, TEAD1, NUMA1, SETD1A, CHERP, SLC4A1, HOXA5, UBE3C, HOXD10, KPNB1, CMTM4, HOXD11, SMC1A, MCCC2, SOCS5, COL12A1, TRIB1, TPD52, SKI, NCAPD3, NET1,
TICRR, ATP2A2, AC133551.1, IGF1R, MAZ, NOP14, ABCC4, SLC45A3, RPRD2, ENPP1, TRRAP, EEF2, FOXF1, MSI1, NUP153, GTF3C1, MYO1D, ATF4, OSR2, CRHBP, PLOD2, GPX2, SAMD11, EIF4G1, SLC7A1,
PLCD3, FRMD6, HOXB13, HOXD13, CANX, HOXC4, SIX4, ARHGAP29, DOP1B, MESP1, CWH43, TPM3P9, PDE9A, BCOR, CEMIP, WNT5A, DKK1, LMO7, TRGV9, OR7E47P, TAF15, NXPE1, NCR3LG1, TWSG1
